# BL4155 (USP38)

Organism: Homo sapiens
Source: Harmonizome dataset NURSA Protein Complexes
Set type: protein complex
Association: protein-protein complex associations by identification of protein in complex recovered using IP-MS
Measurement: protein complex by immuno-precipitation followed by mass spectrometry

Genes (50):
- RBBP7 (RB binding protein 7, chromatin remodeling factor)
- TUBA3E (tubulin alpha 3e)
- TRIM33 (tripartite motif containing 33)
- GCN1 (GCN1 activator of EIF2AK4)
- RFC5 (replication factor C subunit 5)
- RPLP0 (ribosomal protein lateral stalk subunit P0)
- NUMA1 (nuclear mitotic apparatus protein 1)
- HSPA5 (heat shock protein family A (Hsp70) member 5)
- TUBB6 (tubulin beta 6 class V)
- TOR2A (torsin family 2 member A)
- CCAR2 (cell cycle and apoptosis regulator 2)
- PCMTD1 (protein-L-isoaspartate (D-aspartate) O-methyltransferase domain containing 1)
- RFC4 (replication factor C subunit 4)
- HSPA6 (heat shock protein family A (Hsp70) member 6)
- FLNA (filamin A)
- ANXA2 (annexin A2)
- ELFN2 (extracellular leucine rich repeat and fibronectin type III domain containing 2)
- EEF1A1 (eukaryotic translation elongation factor 1 alpha 1)
- XRCC5 (X-ray repair cross complementing 5)
- RBM39 (RNA binding motif protein 39)
- ARFGEF3 (ARFGEF family member 3)
- TUBB (tubulin beta class I)
- KDM1A (lysine demethylase 1A)
- DDX17 (DEAD-box helicase 17)
- USP38 (ubiquitin specific peptidase 38)
- TOP2A (DNA topoisomerase II alpha)
- PPP2CB (protein phosphatase 2 catalytic subunit beta)
- TUBA1C (tubulin alpha 1c)
- ACTG2 (actin gamma 2, smooth muscle)
- RCOR1 (REST corepressor 1)
- TOP2B (DNA topoisomerase II beta)
- HSPA1B (heat shock protein family A (Hsp70) member 1B)
- TP53BP1 (tumor protein p53 binding protein 1)
- TUBB4B (tubulin beta 4B class IVb)
- KPNB1 (karyopherin subunit beta 1)
- BCKDHA (branched chain keto acid dehydrogenase E1 subunit alpha)
- MAPK8IP3 (mitogen-activated protein kinase 8 interacting protein 3)
- POLR1A (RNA polymerase I subunit A)
- DDX39A (DExD-box helicase 39A)
- RFC3 (replication factor C subunit 3)
- NDRG1 (N-myc downstream regulated 1)
- MKI67 (marker of proliferation Ki-67)
- TUBB2A (tubulin beta 2A class IIa)
- LMNA (lamin A/C)
- DDX41 (DEAD-box helicase 41)
- ERCC1 (ERCC excision repair 1, endonuclease non-catalytic subunit)
- HSPA8 (heat shock protein family A (Hsp70) member 8)
- EEF1A2 (eukaryotic translation elongation factor 1 alpha 2)
- XRCC6 (X-ray repair cross complementing 6)
- RUVBL2 (RuvB like AAA ATPase 2)
